cholesterol biosynthetic process
Sus scrofa, Gene Ontology annotations

The chemical reactions and pathways resulting in the formation of cholesterol, cholest-5-en-3 beta-ol, the principal sterol of vertebrates and the precursor of many steroids, including bile acids and steroid hormones.

Identifier: GO:0006695
Synonyms: cholesterol anabolism; cholesterol biosynthesis; cholesterol formation; cholesterol synthesis
Parent terms: is a cholesterol metabolic process; is a sterol biosynthetic process; is a secondary alcohol biosynthetic process
Aspect: biological process
Evidence codes: IBA biological aspect of ancestor; IEA electronic annotation; ISS sequence or structural similarity

Genes annotated directly (3):
- PMVK (phosphomevalonate kinase): involved in, IEA; IBA; ISS PMID:8663599
- INSIG2 (insulin induced gene 2): involved in, ISS; IBA; IEA
- MVK (mevalonate kinase): involved in, IBA

Genes annotated directly: involved in, IBA; IEA (6):
- DHCR7 (7-dehydrocholesterol reductase)
- FDFT1 (farnesyl-diphosphate farnesyltransferase 1)
- HSD17B7 (hydroxysteroid 17-beta dehydrogenase 7)
- INSIG1 (insulin induced gene 1)
- LSS (lanosterol synthase)
- TM7SF2 (transmembrane 7 superfamily member 2)

Genes annotated directly: involved in, IEA (11):
MVD, SC5D, ARV1, CES1, HMGCS1, FDPS, LOC100625049, LBR, DHCR24, MSMO1, HMGCR
